# L1

Organism: Caenorhabditis elegans
Source: WormBase development annotations
Further genes annotated only to more specific terms: 1699

The first stage larva of nematodes.

Genes expressed at this stage (2):
- ceh-13 (Homeobox protein ceh-13): WBPaper00032330
- lin-39 (Homeobox protein lin-39): WBPaper00032330

Identifier: WBls:0000106
Synonyms: L1 larva nematode
Parent terms: is a nematode larval stage
Child terms with annotated genes: L1 larva Ce (1701)
